microRNA set: Aim2
Species: Mus musculus
Database: miEAA, miRTarBase mature

microRNAs (7):
mmu-miR-486b-5p, mmu-miR-331-3p, mmu-miR-3065-5p, mmu-miR-1931, mmu-miR-5125, mmu-miR-486a-5p, mmu-miR-328-3p
